ABpraapapp
Caenorhabditis elegans, Alliance of Genome Resources curated wild-type expression

embryonic cell

Identifier: WBbt:0006530
Parent terms: is a embryonic cell

Genes expressed here (4):
- egl-18 (Putative transcription factor egl-18): (Nematoda Life Stage, in situ reporter) PMID:11532911
- elt-6 (Transcription factor elt-6): (Nematoda Life Stage, in situ reporter) PMID:11532911
- ten-1 (EGF-like domain-containing protein;Teneurin-1;Tox-GHH domain-containing protein): (Nematoda Life Stage, in situ reporter) PMID:15936327
- unc-130 (Forkhead box protein unc-130): (Nematoda Life Stage, immunohistochemistry) PMID:11018015
